Organism: Homo sapiens
Source: Orphanet rare diseases and associated genes

Associated genes (1):
- SLC29A3 (solute carrier family 29 member 3): disease-causing germline mutation(s), PMID:18940313

Disease: H syndrome
A rare cutaneous disease and a systemic inherited histiocytosis mainly characterized by hyperpigmentation, hypertrichosis, hepatosplenomegaly, heart anomalies, hearing loss, hypogonadism, low height, and occasionally, hyperglycemia/diabetes mellitus. Due to overlapping clinical features, it is now considered to include pigmented hypertrichosis with insulin dependent diabetes mellitus syndrome (PHID), Faisalabad histiocytosis (FHC) and familial sinus histiocytosis with massive lymphadenopathy (FSHML). Some cases of dysosteosclerosis may also represent the syndrome.
Identifier: ORPHA:168569
Parent terms: is a Rare syndromic genetic deafness; is a Genetic hyperpigmentation of the skin; is a Rare genetic diabetes mellitus; is a Hyperpigmentation of the skin; is a Rare diabetes mellitus type 1
